coxa vara
Homo sapiens, Harmonizome dataset HPO Gene-Disease Associations

Coxa vara includes all forms of decrease of the femoral neck shaft angle (the angle between the neck and the shaft of the femur) to less than 120 degrees. (Human Phenotype Ontology, HP_0002812)

Link: http://compbio.charite.de/hpoweb/showterm?id=HP:0002812
Set type: phenotype
Association: gene-phenotype associations by mapping disease genes to disease phenotypes
Measurement: association by data aggregation

Genes (23):
CANT1 CCN6 COL10A1 COL2A1 CRTAP EXT1 EXT2 FKBP10 HSPG2 IHH MATN3 MEGF8 MMP13 ORC6 PCNT PCYT1A PRG4 RUNX2 SBDS SERPINF1 TCIRG1 TRAPPC2 TRPV4
